Relations of Homo sapiens ENTPD8 in curated interaction databases, through Pathway Commons

ENTPD8 interacts with CLEC2D (IntAct/BioGRID) [PMID 32296183].